# PMC4495055-pone.0131102.s002.docx-5-MAP3K9 MAP3K9

Organism: Homo sapiens
Source: Enrichr library Rummagene kinases
Set type: gene sets mined from supplementary tables of open-access papers
Resource: https://rummagene.com/

Genes (15):
- EEF1AKMT1 (EEF1A lysine methyltransferase 1)
- MAPKAPK3 (MAPK activated protein kinase 3)
- MBD5 (methyl-CpG binding domain protein 5)
- MBTPS1 (membrane bound transcription factor peptidase, site 1)
- ME2 (malic enzyme 2)
- METAP1 (methionyl aminopeptidase 1)
- MFSD11 (major facilitator superfamily domain containing 11)
- MLH1 (mutL homolog 1)
- MRPL44 (mitochondrial ribosomal protein L44)
- MRPL47 (mitochondrial ribosomal protein L47)
- MSL2 (MSL complex subunit 2)
- MTERF4 (mitochondrial transcription termination factor 4)
- MTFR1 (mitochondrial fission regulator 1)
- MTHFD2L (methylenetetrahydrofolate dehydrogenase (NADP+ dependent) 2 like)
- MYBL2 (MYB proto-oncogene like 2)

Study: PMC4495055
